Gene list: Lesion of brain
Species: Homo sapiens
Database: Enrichr library DisGeNET
Set type: genes associated with a disease
Resource: https://www.disgenet.org

Genes (84):
CSF2, ERVK-22, MAPT, HPRT1, SLC19A3, TMBIM6, TNC, RBM45, TNF, IFNB1, HSPA4, CXCL13, MFN2, ARSA, BCAS3, ERBB2, SLC12A3, AGT, TSC1, MAOA, IDH2, TUBA1A, TP53, CD44, MIR155,
CDR3, CRTC1, CLU, VEGFA, CPLX2, AGTR1, ERVK-11, IFNG, SELE, ERVK-2, F2, CX3CR1, EIF4EBP1, SOD1, CSTB, ERVW-1, ASIC1, PCNA, LAMC2, MTR, OSM, LTA, PLP1, TRBV20OR9-2, PECAM1,
FKTN, IL15, TSC2, IL7, INS, PSMD4, ERVK-12, SLC16A2, KRIT1, CLOCK, IL10, EPO, EGFR, BDNF, TLR9, USF1, MELTF, CCL2, HLA-DRB1, APP, ERVK-6, CD28, MTHFR, NOS3, MBP,
TESC, NOTCH3, S1PR1, AQP4, IL6, MIR132, APOE, ALK, IDH1
